Organism: Homo sapiens
Source: Harmonizome dataset TargetScan Predicted Nonconserved microRNA Targets
Set type: microRNA
Association: target gene-microRNA associations predicted using nonconserved miRNA seed sequences
Measurement: association by computational motif search

Genes (313):
JMY, MPHOSPH8, FRG2, MEAF6, CYLD, CFAP161, CCBE1, PDE1A, PHLDB2, CYP7B1, TRMT6, LRRC66, FRYL, PHF8, CDH13, CBX3, MYEF2, URI1, KRTAP2-3, ST8SIA1, OPA1, CDH12, YY2, PRAMEF4, CCL8,
DTD2, ALKBH1, KCNV1, SLC16A10, BCAP29, SPRED2, MUC15, PRAMEF11, PAQR5, GBP3, PRAMEF5, ACRV1, PMP22, PML, ARL17A, SLC25A21, SOAT1, PRAMEF9, PRAMEF6, NOTCH2, PRAMEF15, DNAH8, LRRIQ3, TEX36, EDEM3,
ZNF154, GGA3, CDH8, DMD, DEPDC1B, INTS6, ENTPD3, CFAP97, MANEA, GOLT1B, CHI3L1, PSMD10, PPP2R5A, GUK1, NDST2, PATE4, LAPTM4B, TESPA1, MOCS3, PKD1L1, CYP8B1, VNN1, RCSD1, FAM177A1, C2CD5,
ADAMTSL3, PDGFC, DEF8, SESTD1, SLC71A1, MTRNR2L3, TMPRSS2, PTS, ZIC5, TMCO1, ZBTB2, KANK4, PFKFB2, PEG10, KLRC1, KLRC2, SFRP2, ASB15, IL38, IMPACT, DPH6, SS18L1, DR1, RUFY2, RASEF,
ZNF813, PALMD, SPATA2, PABIR3, CUL4B, MTRNR2L6, HPSE2, MTRNR2L4, EIF2AK1, MIS18BP1, SMIM17, HNF1B, PKIB, PSMB2, PDE7A, AMIGO2, RAB32, C11orf58, MTRNR2L7, THEMIS, KLRF1, ZNF568, LARP1, BCL2, FRG2C,
PLS1, CD38, RPS6KL1, DTWD2, PRND, NIPBL, TXNDC16, CCT5, RNLS, HAUS1, PDE4DIP, ZNF287, MTRNR2L5, PGAM5, LAMP1, HIF1A, MYL2, DET1, FAM13B, HECTD2, HPS1, PELI2, KIAA1586, FAM133A, GINS4,
CHD9, QRSL1, PHKA2, NLN, NKTR, EMC4, RNF24, MTRNR2L10, NEDD4L, INSYN2A, TADA1, TPRG1, ORMDL2, FCRLA, CRTAM, LARP4, SRSF10, AICDA, NSDHL, UBE2V1, PSCA, RNF125, DOCK2, PEDS1-UBE2V1, ZXDA,
CCSER1, LAMC1, EDNRB, CHMP2B, ABHD3, KDM5D, INMT, VPS13B, CREBRF, RNF139, MARF1, CTSE, GPLD1, GKN2, CCDC174, BBOF1, RIPOR2, PI15, TBC1D30, UBE2L3, COL8A2, SEPTIN14, IRAK3, ZC3H12B, CTSC,
TRAPPC3, PLPP4, TMEM119, HNRNPC, SPART, TRNP1, SHPRH, TASOR, CEPT1, ZFP36L2, EXOC4, GLT6D1, SNX4, PPEF1, NRG2, BRINP3, TEP1, PPP3R1, APRG1, CDR2, EGLN3, GTF2H3, RNF149, CD5, MRPL11,
ZNF354A, CCDC125, CDCA4, PTCD2, CYB5R5, NCMAP, TCOF1, DOCK4, STX16, MFSD8, ZNF566, CAPN9, TUBGCP3, FOXN2, INIP, GDAP2, IL12RB2, DIRAS2, TLE2, GNPDA2, UQCRB, TTC31, FSTL5, GPRIN3, PSMC1,
DBNDD2, ZNF678, KIF9, ADORA3, SGCB, ASB4, PRSS16, MMP12, C15orf40, BCLAF1, PTPN7, ATP2B3, LUZP1, LRRC4, CLEC1A, RADX, STK32B, COMT, ARHGEF26, PRSS12, PITPNB, ZNF16, ABHD16A, EXTL2, TDRD12,
SEPSECS, PLXNB1, ASPH, PTPRG, MLPH, GOLGB1, UACA, CRISP1, DYNC1I2, CAMK2A, SYDE2, CYSLTR2, SPOP, NIPAL4, LMOD3, OGT, ADGRG2, AKAP12, TAP2, RSL1D1, PLA2G4D, FAM3D, RBIS, ESRP1, CCN3,
PPP5D1P, GMPR2, PLA2G5, ATP6V1C1, INTS10, CYP11B1, STK17A, RGS22, ZNF501, NOLC1, KITLG, ITM2A, KRTAP17-1

Gene set: hsa-miR-1265
microRNA 1265. microRNAs (miRNAs) are short (20-24 nt) non-coding RNAs that are involved in post-transcriptional regulation of gene expression in multicellular organisms by affecting both the stability and translation of mRNAs. miRNAs are transcribed by RNA polymerase II as part of capped and polyadenylated primary transcripts (pri-miRNAs) that can be either protein-coding or non-coding. The primary transcript is cleaved by the Drosha ribonuclease III enzyme to produce an approximately 70-nt stem-loop precursor miRNA (pre-miRNA), which is further cleaved by the cytoplasmic Dicer ribonuclease to generate the mature miRNA and antisense miRNA star (miRNA*) products. The mature miRNA is incorporated into a RNA-induced silencing complex (RISC), which recognizes target mRNAs through imperfect base pairing with the miRNA and most commonly results in translational inhibition or destabilization of the target mRNA. The RefSeq represents the predicted microRNA stem-loop. [provided by RefSeq, Sep 2009] (NCBI Entrez Gene Database, 100302116)
Link: http://www.targetscan.org/cgi-bin/targetscan/vert_70/targetscan.cgi?mirg=hsa-miR-1265
